Organism: Homo sapiens
Source: miEAA, miRPathDB Reactome mature

microRNAs (21):
hsa-miR-34a-3p, hsa-miR-675-5p, hsa-miR-410-3p, hsa-miR-3678-3p, hsa-miR-92a-1-5p, hsa-miR-451a, hsa-miR-6716-5p, hsa-miR-1203, hsa-miR-615-3p, hsa-miR-30c-5p, hsa-miR-100-5p, hsa-miR-130a-3p, hsa-miR-92a-3p, hsa-miR-429, hsa-miR-449a, hsa-miR-2681-5p, hsa-miR-140-5p, hsa-miR-200c-3p, hsa-miR-30a-3p, hsa-miR-145-5p, hsa-miR-653-5p

microRNA set: Constitutive Signaling by NOTCH1 HD+PEST Domain Mutants
